Organism: Homo sapiens
Source: DisGeNET, all sources
Class: Disease or Syndrome

Score 0.3 or more (2):
ATXN8, ATXN8OS

Score below 0.1, mostly text-mined (19):
- TWNK (twinkle mtDNA helicase)
- RAN (RAN, member RAS oncogene family)
- KLHL1 (kelch like family member 1)
- PCYT1A (phosphate cytidylyltransferase 1A, choline)
- C9orf72 (C9orf72-SMCR8 complex subunit)
- CERNA3 (competing endogenous lncRNA 3 for miR-645)
- ACTB (actin beta)
- AR (androgen receptor)
- CACNA1A (calcium voltage-gated channel subunit alpha1 A)
- MBNL1 (muscleblind like splicing regulator 1)
- PDYN (prodynorphin)
- PPP2R2B (protein phosphatase 2 regulatory subunit Bbeta)
- SLC6A11 (solute carrier family 6 member 11)
- TK2 (thymidine kinase 2)
- EIF3F (eukaryotic translation initiation factor 3 subunit F)
- CELF1 (CUGBP Elav-like family member 1)
- SYNE1 (spectrin repeat containing nuclear envelope protein 1)
- ATXN10 (ataxin 10)
- BEAN1 (brain expressed associated with NEDD4 1)

Disease: SPINOCEREBELLAR ATAXIA 8
UMLS: C1837454
